Gene set: abnormality of the ocular region
Species: Homo sapiens
Database: Harmonizome dataset HPO Gene-Disease Associations
Link: http://compbio.charite.de/hpoweb/showterm?id=HP:0000284
Set type: phenotype
Association: gene-phenotype associations by mapping disease genes to disease phenotypes
Measurement: association by data aggregation

Genes (812):
FAM111A, RBPJ, RPGRIP1, PEPD, AVP, ADAMTS18, LDLR, NIPBL, IFT122, MKS1, IFIH1, KRT71, SMARCB1, KCNE5, MITF, DYNC2I1, TINF2, DOCK6, PRKAR1A, MT-ND4, LIG4, PIK3R2, YARS2, PNPLA1, ZDHHC15,
SMCHD1, WDR19, RNASEH2B, MPST, SIX3, GJA5, PAX2, TRAPPC9, KCNJ1, TTPA, RFC2, COL5A2, RAB3GAP1, ADA, GATA1, MT-ND1, DDX59, GATA5, HDAC6, DPM1, SNRPN, ASCL1, AGA, MT-ND5, RAPSN,
COL7A1, EFTUD2, IRF6, TMEM216, FANCE, APOE, MAP2K2, SOS1, DOCK7, CASK, CLP1, DHODH, MT-TQ, TFAP2A, COLEC11, LEMD3, LIPH, CLIP2, TGM6, RAB3GAP2, SKI, SRCAP, HMGA2, GJB6, DCHS1,
ANK1, CBL, ERCC1, TGFB2, TMEM138, POLR1D, NAA10, MT-CO1, NDN, PREPL, SUMF1, PHF6, SMAD3, INPP5E, PARK7, SOX11, IGHM, FREM2, CCBE1, GK, B9D2, FAT4, SHANK3, WDR35, INPPL1,
WNT5A, MID1, PTEN, CHRND, SLC38A8, SPRED1, ETFB, PROKR2, ADAMTSL2, HCCS, PDE4D, CUL7, COL27A1, CHRNA1, TCOF1, SLC39A4, CCND2, ANKRD11, WNT7A, GNS, CERS3, COL2A1, ITGA6, FH, PHOX2B,
RAX, SATB2, HIRA, SLC29A3, LBR, FMR1, GDNF, BMP2, EFEMP2, AHDC1, C2CD3, CEP57, BMP4, TAFAZZIN, VIPAS39, USB1, KANSL1, TERC, ERCC4, UBE2A, BBS7, FGF3, RBBP8, POU1F1, RIT1,
ALDOA, CHRNA7, RPS19, AMACR, KCTD1, EHMT1, SOX9, FANCA, GDF1, PKP1, GATA6, RMRP, PIK3CA, RARS2, CDK5RAP2, ABAT, HLA-B, CNTN1, GP1BB, KIT, MCPH1, PSMB8, POLR1C, ERCC6, COL11A1,
MT-CO3, POC1A, BCS1L, AP3B1, ZEB2, PYCR1, ALOX12B, POMGNT2, GJA1, FAM20C, CP, COL1A1, FLNA, TUBGCP6, KRT81, RAI1, MAN2B1, SLC35A2, FBLN5, NOTCH2, ITCH, RPL21, SIX6, TUBB, EPS8L3,
PIGL, EDA2R, FANCF, PORCN, ABCA5, FGFR1, RB1, ROR2, SHH, ALX4, SH2B1, SMC3, RAB40AL, MASP1, TOR1A, CAMTA1, TGFB3, WRAP53, ABCA1, DDX11, TMEM231, MAN1B1, BRIP1, TCTN1, HGSNAT,
RECQL4, PTH1R, CHD7, TBX4, PHGDH, KPTN, MT-CO2, FAM20A, TBL2, COX7B, IFT43, TP63, NFIX, RUNX2, CDKL5, APOB, H19, ERF, SLX4, WNT3, DYNC1H1, IDUA, DLG3, COMT, HYLS1,
SNAP29, FANCM, TENM3, CRTAP, IL7R, TMEM237, GNPTAB, EPG5, TBCE, ALX1, FGD1, UQCC2, DNM1L, HHAT, SKIC3, TBX6, RAG1, HR, OBSL1, CCNQ, ALMS1, DYNC2H1, TERT, MOCS2, PTCH2,
FRAS1, IRX5, KAT6B, MKKS, GDF6, ALX3, ZMPSTE24, RET, SMOC1, KIF7, NSDHL, ACTB, POR, PQBP1, CITED2, HRAS, CUL4B, RPL35A, LETM1, CHRNG, BRAF, FANCC, TCTN3, SMS, NELFA,
PEX10, ZSWIM6, PSAT1, BBIP1, SEC23A, LMBRD1, TGIF1, BBS1, ALG1, SMC1A, FOXC2, ARL13B, DUX4, RBM10, FNBP4, GRIA3, INSR, MAPT, NSUN2, SAT1, TRAF3IP2, SOX18, HBB, KRT74, TBX15,
STAT3, EBP, IFT80, SNRPE, MT-TH, RIN2, ALDH18A1, PIGA, PITX2, RPL26, EZH2, ARX, B3GALNT2, GLB1, UFD1, CLDN1, TGM1, TNNT3, ATP7A, MEIS2, POMGNT1, CEP41, MGAT2, TPM2, GBA1,
IFT27, NDE1, SLC2A10, ZIC2, APTX, DKC1, CTDP1, PIGV, JAG1, KMT2A, MAFB, DNMT3A, COL5A1, TREX1, ATP6V0A2, FANCL, FIG4, SALL4, TCTN2, SMARCE1, GLI3, ALOXE3, SERPINH1, EVC, PTPN11,
TGFBR1, ABCC9, SF3B4, PLOD1, PEX26, SLC16A2, DSE, BANF1, ASPH, OFD1, VPS13B, ACTG1, LIFR, PIGN, SMAD4, KRT85, ASXL1, CDH3, MBD5, SOX10, CRBN, APCDD1, MED12, CD79B, ADAM17,
SMARCA2, FTL, NBAS, DNMT3B, CHN1, QARS, AIP, CTNND2, CAMKMT, GLE1, CTC1, SDCCAG8, GPC6, SPINT2, UROS, VSX2, ADAR, ZBTB18, ALPL, MAPK1, POMT1, GTF2I, HSPG2, RTEL1, RAB23,
OPHN1, POLD1, OCRL, UMPS, MECP2, ADNP, PEX19, SLC17A5, IL11RA, SIM1, FANCI, MT-TW, GNE, SNAI2, SKIC2, HBA2, HMGB3, TNNI2, SLC26A2, CC2D2A, PTDSS1, SALL1, ATOH7, PLEC, THRB,
DEAF1, SLC12A6, RAG2, IL2RG, PGAP3, EIF2AK3, TCF3, EPHX2, ANKH, DSG4, MYD88, STRA6, TMEM67, MOGS, CRKL, ZNF423, B4GALT7, GATA2, ADK, PEX1, ZFPM2, RPGRIP1L, RNASEH2A, LMNA, ABCB6,
SUFU, DHCR7, AKT3, MYCN, FKRP, FREM1, FOXG1, KDM6A, RNASEH2C, MOCS1, BMPER, NDP, PDE6D, NRAS, EP300, SCARF2, PEX7, EPHX1, KCNQ1OT1, MEGF8, CREBBP, ATRIP, LIPN, NF1, VPS33B,
THOC6, UBE3B, EDA, SLC39A13, FLNB, LPAR6, TRIM32, POLH, GLI2, LRP4, LRRC8A, BPNT2, ITGB4, SOX2, XPC, FGFR3, BUB1B, IGBP1, SRD5A3, POMK, TCF4, YAP1, STAMBP, DPYD, KDM5C,
SH3BP2, SC5D, RAD51C, HSD17B4, PAX3, MVK, FKTN, KIFBP, DOK7, KCNJ2, MT-TL1, TCF12, EDAR, MFRP, FBXL4, FOXL2, NHP2, BRCA2, BCOR, GABRD, WNT10A, HMX1, PRTN3, ORC1, DYNC2I2,
PLOD3, ACY1, DCLRE1C, BAZ1B, DSP, BCR, SCN9A, PLCD1, PRRX1, NIN, SEMA3E, ESCO2, RAF1, STAC3, ARVCF, NSD2, B3GAT3, KCNAB2, WDPCP, TWIST1, FUCA1, CCDC22, CEP152, IL1RAPL1, YWHAE,
FANCB, GJB2, LRP2, BEST1, TRIM37, ZBTB24, CHSY1, UBE3A, DOLK, MYH3, MMP2, SYNJ1, NOP10, CSPP1, FLII, PAFAH1B1, CTSK, GTF2IRD1, FBN1, ACOX1, TBX1, FOXC1, ZC4H2, ADAMTS10, ATRX,
SPINK5, B3GALT6, MT-TF, FOXE3, TBX22, PTPN22, DIS3L2, WASHC5, KRT17, PEX12, DPM2, KCNJ8, FBXO31, C12orf57, AMER1, HDAC8, EXT1, TGFBR2, RNU4ATAC, PEX16, CD79A, ABCD4, FANCD2, HIC1, AP4E1,
SLCO5A1, BBS4, PDHX, CRPPA, SULF1, FGF20, SH3PXD2B, FRG1, NPHP1, MPLKIP, HLA-DPB1, SLC3A1, CYP27A1, A2ML1, B9D1, MPC1, PANK2, SEPTIN9, CPLANE1, SMARCA4, CTLA4, GDF3, AP1S2, BBS12, CD96,
ERCC2, ABCA12, AGL, BBS10, FANCG, TBC1D20, EDNRB, GATA4, KIF11, NBN, XYLT1, PXDN, ARID1A, BBS5, BUB3, PEX3, DDHD2, STIM1, DHCR24, ZNF469, SHOC2, VSX1, OTX2, SGSH, GPC4,
SLC9A6, BDNF, PEX6, POMT2, PEX5, CHST14, BBS9, MMP1, RARB, TGFB1, NIPAL4, ETFA, RIPK4, PALB2, ALG3, MT-TS1, ATXN3, SAMHD1, NAGLU, BBS2, TWIST2, CCDC8, MEF2C, COL18A1, TBX2,
ABHD5, MAP2K1, DYRK1A, TTC8, MLPH, LRPPRC, SEMA5A, ADAMTS2, MT-ND6, CPAP, PEX14, PPM1B, LTBP4, BMP1, TRPS1, NECTIN4, MT-TS2, ANTXR1, SZT2, STRADA, PIK3R1, BUB1, DDB2, ITGA8, FERMT1,
SETBP1, SOST, CEP290, PEX2, ACSL4, PIEZO2, RAB18, RNF135, CDON, HBA1, PCNT, LRP5, PRDM16, ANO3, SETD5, FGF10, PTCH1, LZTFL1, KRT83, KMT2D, CNTN4, ARL6, ECEL1, PEX11B, GPC3,
TMCO1, ARHGAP31, SPART, ARID1B, KRT86, ST14, CDKN1C, COL11A2, CRYAA, LIMK1, ETFDH, CHL1, ZBTB20, IGLL1, P3H1, AKT1, TFAP2B, BLNK, CANT1, FGF5, ARNT2, ELN, IKBKG, PEX13, ABCD3,
RPS6KA3, PIGO, XPA, ERCC3, NECTIN1, CYP4F22, DSC3, KRAS, DDR2, ATR, TNXB, TTI2, TBX3, B3GLCT, PUS1, LPL, AHI1, FGFR2, RAD21, EDN3, CHST3, SCN4A, AP1S1, GSC, AMMECR1,
EFNB1, GRIP1, COL3A1, KCNK9, NKX2-5, PHF8, HDAC4, NHS, NSD1, AFF2, MBTPS2, MIPOL1
